Organism: Homo sapiens
Source: Alliance of Genome Resources disease annotations
Evidence codes: IAGP association of genotype and phenotype

Associated genes (1):
- SAG (S-antigen visual arrestin): implicated, IAGP PMID:7670478

Further genes annotated to more specific terms (15):
TRPV3, GNAT1, RHO, SLC24A1, GPR179, GRK1, NYX, GRM6, LRIT3, PDE6B, GNB3, GUCY2D, TRPM1, CACNA1F, CABP4

Disease: hereditary night blindness
Identifier: DOID:8498
Synonyms: congenital night blindness; Oguchi's disease; Oguchi disease; Stationary night blindness, Oguchi type
Parent terms: is a night blindness; is a Hereditary Eye Diseases
Child terms with annotated genes: congenital stationary night blindness (16)
